Gene group: Myosin binding proteins (MYBP)
Species: Homo sapiens
Database: HGNC gene groups
Identifier: HGNC group 658
Parent terms: subgroup of Fibronectin type III domain containing

Members (8):
MYBPC1 MYBPC2 MYBPC3 MYBPH MYBPHL MYOM1 MYOM2 MYOM3
